# atg8

Organism: Homo sapiens
Source: Harmonizome dataset GeneRIF Biological Term Annotations
Set type: biological term
Association: gene-biological term associations from literature-supported statements describing functions of genes
Measurement: association by literature curation

Genes (13):
GABARAP, ATG4B, ATG12, ATG7, KAT2A, ATG5, GABARAPL1, SIN3A, GABARAPL2, ULK1, STBD1, ATG4A, MAP1LC3A
